Organism: Mus musculus (genes given as human orthologs)
Source: Harmonizome dataset MPO Gene-Phenotype Associations
Set type: phenotype
Association: gene-phenotype associations from phenotyping studies of knockout mice
Measurement: association by various assays depending on phenotype

Genes (59):
- ADAMTS1 (ADAM metallopeptidase with thrombospondin type 1 motif 1)
- APC (APC regulator of Wnt signaling pathway)
- ARID5B (AT-rich interaction domain 5B)
- BAX (BCL2 associated X, apoptosis regulator)
- CCS (copper chaperone for superoxide dismutase)
- CDK6 (cyclin dependent kinase 6)
- CGA (glycoprotein hormones, alpha polypeptide)
- CSF1 (colony stimulating factor 1)
- CSF2 (colony stimulating factor 2)
- CYP19A1 (cytochrome P450 family 19 subfamily A member 1)
- CYP27B1 (cytochrome P450 family 27 subfamily B member 1)
- DAZAP1 (DAZ associated protein 1)
- EGR1 (early growth response 1)
- ESR1 (estrogen receptor 1)
- FADS2 (fatty acid desaturase 2)
- FANCA (FA complementation group A)
- FANCD2 (FA complementation group D2)
- FANCM (FA complementation group M)
- FOXL2 (forkhead box L2)
- FOXO3 (forkhead box O3)
- FSHB (follicle stimulating hormone subunit beta)
- FSHR (follicle stimulating hormone receptor)
- FST (follistatin)
- FZD1 (frizzled class receptor 1)
- GDF9 (growth differentiation factor 9)
- GJA1 (gap junction protein alpha 1)
- GPR149 (G protein-coupled receptor 149)
- HELQ (helicase, POLQ like)
- HSF2 (heat shock transcription factor 2)
- IMMP2L (inner mitochondrial membrane peptidase subunit 2)
- KISS1 (KiSS-1 metastasis suppressor)
- KISS1R (KISS1 receptor)
- KL (klotho)
- KPNA1 (karyopherin subunit alpha 1)
- LATS1 (large tumor suppressor kinase 1)
- LEPR (leptin receptor)
- LHCGR (luteinizing hormone/choriogonadotropin receptor)
- MCM8 (minichromosome maintenance 8 homologous recombination repair factor)
- NPC1 (NPC intracellular cholesterol transporter 1)
- PGR (progesterone receptor)
- PROKR2 (prokineticin receptor 2)
- RAD21L1 (RAD21 cohesin complex component like 1)
- RSPO1 (R-spondin 1)
- SELENBP1 (selenium binding protein 1)
- SLX4 (SLX4 structure-specific endonuclease subunit)
- SMC1B (structural maintenance of chromosomes 1B)
- SOD1 (superoxide dismutase 1)
- SPO11 (SPO11 initiator of meiotic double strand breaks)
- STRA8 (stimulated by retinoic acid 8)
- SYCE1 (synaptonemal complex central element protein 1)
- SYCE3 (synaptonemal complex central element protein 3)
- TAF4B (TATA-box binding protein associated factor 4b)
- TBPL2 (TATA-box binding protein like 2)
- TEX12 (testis expressed 12)
- UBB (ubiquitin B)
- VDR (vitamin D receptor)
- VGF (VGF nerve growth factor inducible)
- ZFX (zinc finger protein X-linked)
- ZGLP1 (zinc finger GATA like protein 1)

Gene set: abnormal mature ovarian follicle morphology
any structural anomaly in the ovarian follicle that is ready for ovulation and presents a blanched spot (the follicular stigma) where the graafian follicle is about to rupture on the surface of the ovary; a first maturation (meiotic) division of the primary oocyte usually occurs just prior to rupture of the follicle (Mammalian Phenotype Ontology, MP_0009364)
Link: http://www.informatics.jax.org/searches/Phat.cgi?id=MP:0009364
